# cellular response to nitric oxide

Organism: Bos taurus
Source: Gene Ontology annotations
Aspect: biological process
Evidence codes: IDA direct assay; IEA electronic annotation; ISS sequence or structural similarity

Any process that results in a change in state or activity of a cell (in terms of movement, secretion, enzyme production, gene expression, etc.) as a result of a nitric oxide stimulus.

Genes annotated directly (4):
- DPEP1 (dipeptidase 1): involved in, ISS
- FOXO1 (forkhead box O1): involved in, ISS
- A0AAF6YHR7: involved in, IEA
- GUCY1B1 (guanylate cyclase 1 soluble subunit beta 1): involved in, IDA PMID:7908439

Identifier: GO:0071732
Parent terms: is a response to nitric oxide; is a cellular response to oxygen-containing compound; is a cellular response to reactive nitrogen species
